microRNA set: TIMM44
Species: Homo sapiens
Database: miEAA, NPInter precursor

microRNAs (2):
hsa-mir-148b, hsa-mir-148a
